regulation of protein dephosphorylation
Mus musculus, miEAA, miRPathDB GO Biological process mature

microRNAs (3):
mmu-miR-291b-5p, mmu-miR-16-5p, mmu-miR-291a-5p
